# bap (bagpipe)

Organism: Drosophila melanogaster
Source: TFLink, small- and large-scale evidence

Targets (2):
- betaTub60D (beta-Tubulin at 60D)
- bap (bagpipe)
